Bromocriptine
Homo sapiens, Harmonizome dataset DrugBank Drug Targets

An indole alkaloid that has formula C32H40BrN5O5. (Chemical Entities of Biological Interest Ontology, CHEBI_3181)

Link: http://www.drugbank.ca/drugs/DB01200
Set type: drug
Association: protein-drug associations by manual literature curation
Measurement: association by literature curation

Genes (18):
HTR2A, DRD2, ADRA1A, HTR1A, DRD1, DRD5, DRD4, HTR1D, ADRA1D, HTR2B, HTR1B, HTR7, ADRA2C, ADRA2B, ADRA2A, HTR2C, ADRA1B, DRD3
